hyperactivity elicited by ethanol administration
Mus musculus, Mouse Genome Informatics, Mammalian Phenotype annotations of single-gene genotypes

increased activity after ingestion of alcohol

Identifier: MP:0002629
Synonyms: hyperactivity elicited by alcohol administration
Parent terms: is a induced hyperactivity; is a enhanced behavioral response to alcohol

Genes whose perturbation gives this phenotype (8):
- Drd4 (dopamine receptor D4): Drd4<tm1Dkg>/Drd4<tm1Dkg> PMID:9323127
- hipr: hipr/hipr PMID:22948668
- Htr6 (5-hydroxytryptamine (serotonin) receptor 6): Htr6<tm1Tct>/Htr6<tm1Tct> PMID:16452990
- Pomc (pro-opiomelanocortin-alpha): Pomc<tm1Low>/Pomc<tm1Low> PMID:9726280
- Ppp1r1b (protein phosphatase 1, regulatory inhibitor subunit 1B): Ppp1r1b<tm1Aaf>/Ppp1r1b<tm1Aaf> PMID:11150351
- Slc6a1 (solute carrier family 6 (neurotransmitter transporter, GABA), member 1): Slc6a1<tm1Mlit>/Slc6a1<+> PMID:16683252
- tmgc12: tmgc12/tmgc12; tmgc12/tmgc12 PMID:17663592
- tmgc20: tmgc20/tmgc20
